Organism: Mus musculus
Source: miEAA, TransmiR Transcription factors precursor

microRNAs (37):
- mmu-mir-615
- mmu-mir-1947
- mmu-mir-7665
- mmu-mir-6930
- mmu-mir-6769b
- mmu-mir-10b
- mmu-mir-7687
- mmu-mir-669n
- mmu-mir-7655
- mmu-mir-688
- mmu-mir-199a-2
- mmu-mir-7025
- mmu-mir-450a-1
- mmu-mir-450a-2
- mmu-mir-155
- mmu-mir-7061
- mmu-mir-450b
- mmu-mir-760
- mmu-let-7g
- mmu-mir-675
- mmu-mir-8112
- mmu-mir-5124a
- mmu-mir-7051
- mmu-mir-7055
- mmu-mir-214
- mmu-mir-6368
- mmu-mir-3099
- mmu-mir-542
- mmu-mir-6406
- mmu-mir-3095
- mmu-mir-3074-1
- mmu-mir-7661
- mmu-mir-12198
- mmu-mir-32
- mmu-mir-6355
- mmu-mir-6897
- mmu-mir-6340

microRNA set: Hoxa13
